Organism: Homo sapiens
Source: Enrichr library Rummagene kinases
Set type: gene sets mined from supplementary tables of open-access papers
Resource: https://rummagene.com/

Genes (114):
SLC16A2 MTREX DDRGK1 PPIG CSNK1E TMEM200C SLC25A2 DDX11 PATJ ACCS HOXB7 UNC5A NAXD EIF3B IFTAP PRELID2 STRA8 NFAT5 GDPD2 NMNAT2 PKD2L2 ZYG11B ABHD4 EFTUD2 STOX2
SLC7A7 OR10J1 PLEK TRAM1L1 SIRT7 ATAD5 CAMK2D NOMO3 XPNPEP2 ADAM23 ALMS1 EEF1A2 BRAF HSD17B3 TNXA LAMB3 NOMO2 FANK1 MAP4K5 KCNJ11 DUSP5 PDCD10 NPR1 PLEKHH2 SAYSD1
NOMO1 AKT1S1 ZP3 CHN1 MYL2 GARRE1 LONP1 RNF169 HELB MID2 UBXN2B U2SURP RPH3A IL22RA2 TNXB DIDO1 KIF3C DBT SLC35D3 CD300LD OR9Q2 CHM ATE1 PAH RDH11
CDH15 TM2D1 CEP85L SAXO2 ANKRD13C FOLH1 SPICE1 EMILIN1 DDX12P FOLH1B TMEM260 CDC16 C3AR1 PHOSPHO2 LRRC8E ANKLE2 LCT DDX11L8 NEURL1 AADACL3 SLC35F3 KLHL1 ZDHHC15 PDIA3 LTBP2
ACOT11 COL22A1 PCNX2 CNTD1 IRAG2 TTLL2 KCTD5 CSDE1 SLC35F5 L3MBTL2 HELQ MOV10L1 TPTEP2-CSNK1E AVPR1B

Gene set: PMC4478584-elife06907s002.xlsx-LUAD PIK3CA-Lung Adenocarcinoma - PIK3CA Non-Silent Vs Non-Silent PIK3CA
Study: PMC4478584
